Organism: Homo sapiens
Source: DisGeNET, all sources
Class: Disease or Syndrome

Score 0.1 to 0.3 (8):
A2M ADA ALDOB ESR1 ESR2 TNF XDH BECN1

Disease: Other specified peritonitis
UMLS: C0029823
